# ACGUCAU

Organism: Rattus norvegicus
Source: miEAA, miRBase Seed family mature

microRNAs (1):
- rno-miR-598-3p
